Module: chemokine cluster (I) (M27.0)
Species: Homo sapiens
Database: Blood transcription modules (Li and others, 2014)

Genes (26):
- CCL8 (C-C motif chemokine ligand 8)
- PPBP (pro-platelet basic protein)
- CCL4 (C-C motif chemokine ligand 4)
- CXCL9 (C-X-C motif chemokine ligand 9)
- PF4 (platelet factor 4)
- CCL13 (C-C motif chemokine ligand 13)
- CXCL11 (C-X-C motif chemokine ligand 11)
- CCL23 (C-C motif chemokine ligand 23)
- CCL1 (C-C motif chemokine ligand 1)
- CXCL12 (C-X-C motif chemokine ligand 12)
- CXCL2 (C-X-C motif chemokine ligand 2)
- CXCL8 (C-X-C motif chemokine ligand 8)
- CCL7 (C-C motif chemokine ligand 7)
- CXCL5 (C-X-C motif chemokine ligand 5)
- CXCL13 (C-X-C motif chemokine ligand 13)
- CCL19 (C-C motif chemokine ligand 19)
- CCL18 (C-C motif chemokine ligand 18)
- CXCL6 (C-X-C motif chemokine ligand 6)
- CXCL1 (C-X-C motif chemokine ligand 1)
- IFNG (interferon gamma)
- CXCL10 (C-X-C motif chemokine ligand 10)
- CCL5 (C-C motif chemokine ligand 5)
- XCL1 (X-C motif chemokine ligand 1)
- CCL2 (C-C motif chemokine ligand 2)
- CCL20 (C-C motif chemokine ligand 20)
- CXCL3 (C-X-C motif chemokine ligand 3)
